Organism: Homo sapiens
Source: Enrichr library Epigenomics Roadmap HM ChIP-seq
Set type: genes marked by a histone modification in a cell type, from ChIP-seq
Resource: http://www.roadmapepigenomics.org/

Genes (59):
ATG16L1, OPN1SW, LCE3A, ZNF679, CABP5, CCDC166, OR5M11, FTHL17, ASB12, LCE3E, OR10H3, LCE3C, RDH16, ITGB1BP2, OR10A2, OR10H4, GNL3L, MTCP1, ARHGAP39, ZNF518A, SDR42E1, MIR379, BRCC3, ZNF735, XCR1,
ELFN1, OR4C46, ZNF880, SLFN12L, ZNF486, CDR1, OR2AT4, TNFSF11, PAPOLB, CLDN14, IL36B, SNX16, TIMM17B, RIMBP2, POM121L12, OR10A5, SEPHS2, PQBP1, ADAM20, BIRC8, IFT70B, FTH1P19, DEFB118, KRTAP12-3, ZNF506,
ZNF722, LCE3B, KRTAP12-2, LCE3D, TARM1, SLFN12, XIAP, ZNF512, IFT70A

Set: H3K9me3 Fetal Lung
